DNA hairpin binding
Sus scrofa, Gene Ontology annotations

Binding to a DNA region containing a hairpin. A hairpin structure forms when a DNA strand folds back on itself and intrachain base pairing occurs between inverted repeat sequences.

Identifier: GO:0032448
Parent terms: is a DNA secondary structure binding
Aspect: molecular function
Evidence codes: IEA electronic annotation; ISS sequence or structural similarity

Genes annotated directly (1):
- NR0B1 (nuclear receptor subfamily 0 group B member 1): enables, IEA; ISS
